microRNA set: NAT14
Species: Homo sapiens
Database: miEAA, miRTarBase mature

microRNAs (15):
- hsa-miR-1-3p
- hsa-miR-1234-3p
- hsa-miR-296-3p
- hsa-miR-3183
- hsa-miR-423-3p
- hsa-miR-4723-3p
- hsa-miR-5193
- hsa-miR-6769b-3p
- hsa-miR-6791-3p
- hsa-miR-6828-3p
- hsa-miR-6829-3p
- hsa-miR-6887-3p
- hsa-miR-7107-5p
- hsa-miR-7111-3p
- hsa-miR-767-3p
